Gene set: 500 genes down-regulated by SARS-CoV-2 in human Caco2 cells at 4h from GSE148729 mock
Species: Homo sapiens
Database: Enrichr library COVID-19 Related Gene Sets 2021
Study: GSE148729
Set type: gene sets from coronavirus studies: infection signatures, host interactors and screen hits
Resource: https://maayanlab.cloud/covid19/

Genes (484):
TPRA1, JADE1, RSL24D1, DTYMK, PAM16, COX20, GLS2, PSMB6, CITED2, FBXW5, ELP6, PAH, KCNJ8, CREG1, GATAD1, THYN1, BMP4, NUDT4, GLTPD2, PAIP1, NTPCR, COX7C, LAMTOR4, ARFIP1, TMEM62,
PITX1, BIRC5, TMED7, ARHGAP28, ZNF43, MOB4, CKS2, GLYCTK, NTN4, CENPH, BICC1, GDF1, PARVB, TMEM129, POU2F1, MIF4GD, UBE2S, MICU3, G2E3, ZNF704, MRPS31, GTPBP10, BID, KITLG, PKDCC,
SF3B5, MYO5C, TMED1, ITGB8, ELMOD2, SEPHS2, PPP1R2, HNRNPLL, ZNF791, MRPS30, ZNF665, AKAP5, ARL14, FEZ2, MITD1, COMMD8, PSTK, CLIC5, ZNF511, DDAH1, DUS1L, BMP2, PTPRG, PDSS1, LIMA1,
NFS1, KDM4C, NARF, PELI1, CDC45, MCRIP1, INTS8, GTF2H2C, NXN, CALM2, ORMDL1, MIS18BP1, AGL, GLRX3, MAD2L1, BAG2, PYURF, FOXA1, NFKBIE, SLC12A9, CHML, HSPBP1, KAT14, LIAS, THBS1,
LINS1, TPD52, SLC25A24, NUCKS1, CMC2, DYNLT1, SPRYD7, OAZ1, HINT3, PYROXD1, UGT1A1, SSX2IP, TMEM59, GALNT12, ADAM10, MIF, TRPV3, FAM117A, AASS, SYF2, DIAPH3, CXADR, AURKAIP1, AGTPBP1, ZNF846,
DNPH1, MKS1, SLC7A2, RPLP1, LDLRAD3, GABARAP, PTAR1, EIF3CL, LRRC8D, ID2, PDXP, BLVRB, SNX10, USP38, TRMT112, HSPA4L, TMEM60, SLC2A8, LMO4, PDZD8, COA1, ZNF528, KPNA5, DCDC2, PSMG2,
MRPS12, LGR4, FAHD1, ARHGDIB, TGDS, CDK6, RAD51AP1, ANXA1, SNRPG, DFFB, ADM, CENPV, SOCS6, MYBL1, SHMT1, CDK14, TMEM70, ERF, TMED5, TAL1, AMMECR1, TMEM243, CHKA, JOSD2, IPMK,
NME1-NME2, TMTC3, FZD5, PRSS8, PPA1, GCFC2, GNG10, MRPL33, LRRC45, PDLIM5, PDE7A, CEL, CMAS, BSCL2, TBX19, HIKESHI, LIN28B, SMIM10, CTAGE4, CRLS1, RBM14-RBM4, HSPA6, AMZ2, UBL3, SOWAHB,
COCH, RAB17, TSPAN4, LACTB2, GOPC, AP5S1, MFGE8, NAA50, PHC3, VPS29, DEK, SLC25A16, SMN2, JUND, ACY1, SCARB2, CAPZA2, BIN3, BTF3, LRRC58, TSPAN8, RPP21, TPM1, SPTSSB, ZBED5,
BPHL, TMEM14B, THUMPD2, TMEM106B, CROT, TOMM40, HOXA3, CHPF, CYCS, SHANK3, PGRMC2, EPS8L2, RAB4A, VAPA, NUP35, SLC25A36, CHST9, ANKHD1-EIF4EBP3, DOLK, NBPF6, PSMA2, ANXA3, MDP1, GGH, CALML4,
SLC2A3, ZNF709, CABLES1, RFC5, FBXO30, MLST8, PCNP, LBHD1, GALNT7, SCAMP1, PIH1D2, SLC2A9, SMTNL2, DUT, KBTBD6, NDUFB3, YTHDF3, COL5A2, PRSS35, POLR3K, TOM1L2, LRRC37B, NDUFB5, MGME1, WDR75,
CGGBP1, FZD8, CRCP, CDC50A, TTR, SLC46A1, ZWILCH, ZNF771, DCTPP1, TMEM38B, SRBD1, UFL1, GCSH, C4B_2, UQCR10, UBE2T, SLC27A2, SORL1, CYP1A1, ANAPC10, CBR4, LGR5, SIRT5, PFDN4, BMF,
SLC39A8, ATRAID, ORAI1, METRN, SLC25A17, LMTK1, SOS1, B4GALNT2, TCF4, ATP6V1F, MPC2, DEGS1, SEMA3C, SDHD, MEX3D, CRIM1, SERP1, NR2F6, RWDD4, SCOC, CYB5B, VPS72, SLC12A2, SRP19, TEX30,
GALNT10, MAGT1, LRFN1, LSM5, ADRM1, ATPAF2, SCLY, TWF1, GCLM, CXXC5, LRRC23, MRPS34, DVL2, PPM1B, TAX1BP3, ECEL1, REPIN1, CCDC117, POU6F2, COQ4, FGD3, BCAT1, TMEM18, PPT1, SPATA6L,
LCA5, BRF2, ANAPC11, SLC1A3, N4BP2L2, TM9SF3, TMEM267, PLA2G4B, RHOBTB3, NBAS, MRPL42, RIBC2, ITGB3BP, HMGB2, SNRPE, FANCL, AURKA, ARF4, HS2ST1, TRMT1L, FAM217B, HIGD1A, CASP3, ASF1B, OLR1,
TRIM2, AJUBA, TM7SF3, ELF1, PHB1, IFT25, GINS2, TXN, UBE2M, PGP, CD320, DNAJA3, MNS1, MRPS24, NDUFA9, FANCF, ST20-MTHFS, NCOA7, TMEM236, HSD17B14, GMNN, RACGAP1, ME3, NFE2L3, HSPE1,
SLIRP, RMI2, ANAPC13, TMEM50A, LYPLA1, RPL34, PCNA, NOX1, CPSF4, CFL2, P2RY11, PPP4R3B, COA5, SUB1, LATS2, UQCR11, ZMYND19, DIMT1, RPS29, ANKRD1, MUL1, TCFL5, SULT1A4, RNF2, LRRC20,
CKMT1A, PIK3R2, AMOTL2, ARHGEF17, UBE2Q2, DHFR, HMMR, SBF2, TMEM212, DPY30, NCEH1, UBD, POMP, KLHL6, MACC1, ERGIC2, ALG13, DTNA, MRPL28, AGER, TRIAP1, EBPL, EPCAM, RPE, APOA1,
CEP290, PNPT1, CDC42EP3, TMEM138, KHDRBS3, SLC1A1, TRAM1, SF3B6, DBT, ABCC9, GATC, SLC44A3, ARL17A, ACD, NUDT14, ANKRD49, DBI, CCDC127, FH, POLR2B, GSTA1, IGSF1, BPNT1, PIGF, COMMD2,
CLCN4, NUBP2, RNPEPL1, MYDGF, PERP, RHOU, CUL5, STK11, RNLS
